# Desmosterolosis

Organism: Homo sapiens
Source: Enrichr library Rare Diseases AutoRIF Gene Lists
Set type: genes associated with a disease
Resource: https://amp.pharm.mssm.edu/geneshot/

Genes (21):
- AQP3 (aquaporin 3 (Gill blood group))
- C3 (complement C3)
- CASP3 (caspase 3)
- CYP46A1 (cytochrome P450 family 46 subfamily A member 1)
- DHCR24 (24-dehydrocholesterol reductase)
- DHCR7 (7-dehydrocholesterol reductase)
- EBP (EBP cholestenol delta-isomerase)
- FAM20C (FAM20C golgi associated secretory pathway kinase)
- FDFT1 (farnesyl-diphosphate farnesyltransferase 1)
- HMGCR (3-hydroxy-3-methylglutaryl-CoA reductase)
- IDI2 (isopentenyl-diphosphate delta isomerase 2)
- LBR (lamin B receptor)
- MDM2 (MDM2 proto-oncogene)
- MVK (mevalonate kinase)
- NSDHL (NAD(P) dependent 3-beta-hydroxysteroid dehydrogenase NSDHL)
- RXRA (retinoid X receptor alpha)
- SC5D (sterol-C5-desaturase)
- SCAP (SREBF chaperone)
- SHH (sonic hedgehog signaling molecule)
- SMO (smoothened, frizzled class receptor)
- SP1 (Sp1 transcription factor)
